# Cyclophilin-type peptidyl-prolyl cis-trans isomerase domain

Organism: Saccharomyces cerevisiae
Source: YeastEnrichr library InterPro Domains 2019
Set type: genes whose proteins contain a domain or belong to a family

Genes (9):
- CPR3 (peptidylprolyl isomerase CPR3)
- CPR2 (peptidylprolyl isomerase CPR2)
- CPR5 (peptidylprolyl isomerase family protein CPR5)
- CPR7 (peptidylprolyl isomerase CPR7)
- CPR8 (peptidylprolyl isomerase family protein CPR8)
- CWC27 (putative peptidylprolyl isomerase CWC27)
- CPR6 (peptidylprolyl isomerase CPR6)
- CPR4 (peptidylprolyl isomerase family protein CPR4)
- CPR1 (peptidylprolyl isomerase CPR1)
